Organism: Homo sapiens
Source: Enrichr library Virus-Host PPI P-HIPSTer 2020
Set type: human proteins that interact, or are predicted to interact, with a virus or viral protein
Resource: http://phipster.org/

Genes (41):
- AP2A1 (adaptor related protein complex 2 subunit alpha 1)
- APP (amyloid beta precursor protein)
- ARHGEF4 (Rho guanine nucleotide exchange factor 4)
- ATM (ATM serine/threonine kinase)
- BAG3 (BAG cochaperone 3)
- BRCA1 (BRCA1 DNA repair associated)
- CDK2 (cyclin dependent kinase 2)
- CSNK2A1 (casein kinase 2 alpha 1)
- EGFR (epidermal growth factor receptor)
- ELAVL1 (ELAV like RNA binding protein 1)
- EP300 (EP300 lysine acetyltransferase)
- EPB41L5 (erythrocyte membrane protein band 4.1 like 5)
- EZR (ezrin)
- GRB2 (growth factor receptor bound protein 2)
- GSK3B (glycogen synthase kinase 3 beta)
- IQUB (IQ motif and ubiquitin domain containing)
- MSN (moesin)
- NEDD8 (NEDD8 ubiquitin like modifier)
- PFAS (phosphoribosylformylglycinamidine synthase)
- RAD23B (RAD23 nucleotide excision repair protein B)
- SF3A1 (splicing factor 3a subunit 1)
- SFN (stratifin)
- SQSTM1 (sequestosome 1)
- SRC (SRC proto-oncogene, non-receptor tyrosine kinase)
- STAT1 (signal transducer and activator of transcription 1)
- STAT3 (signal transducer and activator of transcription 3)
- SUMO1 (small ubiquitin like modifier 1)
- SUMO2 (small ubiquitin like modifier 2)
- SUMO3 (small ubiquitin like modifier 3)
- TARS1 (threonyl-tRNA synthetase 1)
- TRIB3 (tribbles pseudokinase 3)
- TRIM28 (tripartite motif containing 28)
- UBB (ubiquitin B)
- UBC (ubiquitin C)
- UBD (ubiquitin like modifier D)
- YWHAB (tyrosine 3-monooxygenase/tryptophan 5-monooxygenase activation protein beta)
- YWHAE (tyrosine 3-monooxygenase/tryptophan 5-monooxygenase activation protein epsilon)
- YWHAG (tyrosine 3-monooxygenase/tryptophan 5-monooxygenase activation protein gamma)
- YWHAH (tyrosine 3-monooxygenase/tryptophan 5-monooxygenase activation protein eta)
- YWHAQ (tyrosine 3-monooxygenase/tryptophan 5-monooxygenase activation protein theta)
- YWHAZ (tyrosine 3-monooxygenase/tryptophan 5-monooxygenase activation protein zeta)

Gene set: Ectromelia virus ERPV virion core protease
